Organism: Homo sapiens
Source: Harmonizome dataset GlyGen Glycosylated Proteins
Set type: glycan
Association: protein-ligand (chemical) associations curated from protein association studies
Measurement: association by literature curation

Genes (16):
ACE2, ADNP, CNTN4, CP, EPG5, GLS, HYOU1, IGHA1, IGHA2, IGHG2, IGHM, MAST1, ORM1, SERPING1, SMC4, SMPD1

Gene list: G36670VW
Link: https://glygen.org/glycan/G36670VW
